Organism: Homo sapiens
Source: Harmonizome dataset InterPro Predicted Protein Domain Annotations
Set type: protein domain
Association: protein-protein domain associations by sequence similarity to domain signatures
Measurement: association by computational motif search

Genes (39):
- EPM2A (EPM2A glucan phosphatase, laforin)
- DUSP8 (dual specificity phosphatase 8)
- DUSP15 (dual specificity phosphatase 15)
- CDC14A (cell division cycle 14A)
- SSH2 (slingshot protein phosphatase 2)
- DUSP22 (dual specificity phosphatase 22)
- SSH1 (slingshot protein phosphatase 1)
- DUSP28 (dual specificity phosphatase 28)
- DUSP1 (dual specificity phosphatase 1)
- PTEN (phosphatase and tensin homolog)
- DUSP7 (dual specificity phosphatase 7)
- RNGTT (RNA guanylyltransferase and 5'-phosphatase)
- PTPDC1 (protein tyrosine phosphatase domain containing 1)
- DUSP4 (dual specificity phosphatase 4)
- DUSP26 (dual specificity phosphatase 26)
- DUSP6 (dual specificity phosphatase 6)
- DUSP2 (dual specificity phosphatase 2)
- TPTE2 (transmembrane phosphoinositide 3-phosphatase and tensin homolog 2)
- DUSP16 (dual specificity phosphatase 16)
- DUSP23 (dual specificity phosphatase 23)
- DUSP12 (dual specificity phosphatase 12)
- STYXL1 (serine/threonine/tyrosine interacting like 1)
- DUSP14 (dual specificity phosphatase 14)
- TPTE (transmembrane phosphatase with tensin homology)
- DUSP9 (dual specificity phosphatase 9)
- DUSP11 (dual specificity phosphatase 11)
- PTPMT1 (protein tyrosine phosphatase mitochondrial 1)
- DUSP13B (dual specificity phosphatase 13B)
- DUSP3 (dual specificity phosphatase 3)
- STYXL2 (serine/threonine/tyrosine interacting like 2)
- DUSP18 (dual specificity phosphatase 18)
- DUSP19 (dual specificity phosphatase 19)
- DUSP21 (dual specificity phosphatase 21)
- CDC14B (cell division cycle 14B)
- STYX (serine/threonine/tyrosine interacting protein)
- DUSP5 (dual specificity phosphatase 5)
- SSH3 (slingshot protein phosphatase 3)
- DUSP10 (dual specificity phosphatase 10)
- DUSP29 (dual specificity phosphatase 29)

Set: Dual specificity phosphatase, catalytic domain
Link: https://www.ebi.ac.uk/interpro/entry/IPR000340
